positive regulation of hormone secretion
Gallus gallus, Gene Ontology annotations

Any process that activates or increases the frequency, rate or extent of the regulated release of a hormone from a cell.

Identifier: GO:0046887
Synonyms: up regulation of hormone secretion; up-regulation of hormone secretion; upregulation of hormone secretion
Parent terms: is a positive regulation of cell communication; is a positive regulation of signaling; is a regulation of hormone secretion; is a positive regulation of secretion by cell
Regulates: positively regulates hormone secretion
Child terms with annotated genes: positive regulation of gonadotropin secretion (5); positive regulation of adiponectin secretion (1); positive regulation of peptide hormone secretion (39); positive regulation of histamine secretion by mast cell (1); positive regulation of steroid hormone secretion (9)
Aspect: biological process
Evidence codes: IBA biological aspect of ancestor; IDA direct assay; IEA electronic annotation

Genes annotated directly (4):
- ADCYAP1 (adenylate cyclase activating polypeptide 1): involved in, IDA (occurs in pineal body) PMID:14644645
- EDN3 (endothelin 3): involved in, IEA
- NMB (neuromedin B): involved in, IBA
- SOX11 (SRY-box 11): involved in, IEA

Further genes annotated to more specific terms (52):
IGF1, TGFB1, SPP1, TNFSF11, TCF7L2, GCK, MCU, FFAR4, BMP7, INHBB, SLC2A2, FGG, RBP4, LRRC8A, GNRH1, FGB, A0A8V0XY91, RAC1, GAL, A0A8V0YJ50, CRHR1, NEUROD1, ABCC8, GRP, ADCY8,
BMP4, CACNA2D1, ISL1, GHRL, CAPN10, C1QTNF3, SNX4, EFNA5, CYP19A1, SELENOT, NKX3-1, VIP, GCG, CACNG4, TRPM5, RFX6, GPER1, LEP, DOC2B, C2CD2L, AACS, TM7SF3, FSHR, GPRC6A, LOC121110414,
C1QTNF1, MLXIPL
